Organism: Bos taurus
Source: Gene Ontology annotations
Aspect: biological process
Evidence codes: IEA electronic annotation

Genes annotated directly (1):
- ATP7B (ATPase copper transporting beta): involved in, IEA

GO term: cellular detoxification of copper ion
Any process that reduces or removes the toxicity of copper ions in a cell. These include transport of copper cations away from sensitive areas and to compartments or complexes whose purpose is sequestration.
Identifier: GO:1990880
Parent terms: is a detoxification of copper ion; is a cellular detoxification of metal ion; part of cellular response to copper ion
